# regulation of endoplasmic reticulum stress-induced neuron intrinsic apoptotic signaling pathway

Organism: Rattus norvegicus
Source: Gene Ontology annotations
Aspect: biological process
Evidence codes: IMP mutant phenotype; ISO sequence orthology

Any process that modulates the frequency, rate or extent of an endoplasmic reticulum stress-induced neuron intrinsic apoptotic signaling pathway.

Genes annotated directly (2):
- App (amyloid beta precursor protein): involved in, ISO
- Fcgr2b (Fc gamma receptor 2B): involved in, IMP (part of cellular response to amyloid-beta) PMID:23921129; ISO

Further genes annotated to more specific terms (2):
Hyou1, Prkn

Identifier: GO:1903381
Synonyms: regulation of ER stress-induced neuron intrinsic apoptotic signaling pathway; regulation of neuron intrinsic apoptotic signaling pathway in response to endoplasmic reticulum stress
Parent terms: is a regulation of neuron apoptotic process; is a regulation of endoplasmic reticulum stress-induced intrinsic apoptotic signaling pathway
Regulates: regulates neuron intrinsic apoptotic signaling pathway in response to endoplasmic reticulum stress
Child terms with annotated genes: negative regulation of endoplasmic reticulum stress-induced neuron intrinsic apoptotic signaling pathway (2)
